Organism: Homo sapiens
Source: miEAA, GO Annotations indirect mature

microRNAs (68):
- hsa-miR-1226-3p
- hsa-miR-1273h-5p
- hsa-miR-1293
- hsa-miR-149-3p
- hsa-miR-24-3p
- hsa-miR-3064-5p
- hsa-miR-30a-5p
- hsa-miR-30b-3p
- hsa-miR-30c-1-3p
- hsa-miR-30c-2-3p
- hsa-miR-3122
- hsa-miR-3135a
- hsa-miR-3165
- hsa-miR-331-3p
- hsa-miR-363-5p
- hsa-miR-3652
- hsa-miR-3689a-3p
- hsa-miR-3689b-3p
- hsa-miR-3689c
- hsa-miR-378a-5p
- hsa-miR-383-3p
- hsa-miR-3913-5p
- hsa-miR-3914
- hsa-miR-4284
- hsa-miR-4430
- hsa-miR-4433a-3p
- hsa-miR-4466
- hsa-miR-4483
- hsa-miR-4486
- hsa-miR-4505
- hsa-miR-450a-1-3p
- hsa-miR-4728-5p
- hsa-miR-4733-3p
- hsa-miR-4746-3p
- hsa-miR-4761-5p
- hsa-miR-4768-3p
- hsa-miR-550b-3p
- hsa-miR-5589-5p
- hsa-miR-574-3p
- hsa-miR-5787
- hsa-miR-6504-5p
- hsa-miR-6513-5p
- hsa-miR-6741-5p
- hsa-miR-6745
- hsa-miR-6748-5p
- hsa-miR-675-5p
- hsa-miR-6756-5p
- hsa-miR-6766-5p
- hsa-miR-6769a-5p
- hsa-miR-6769b-5p
- hsa-miR-6776-5p
- hsa-miR-6779-5p
- hsa-miR-6780a-5p
- hsa-miR-6785-5p
- hsa-miR-6788-5p
- hsa-miR-6799-5p
- hsa-miR-6817-3p
- hsa-miR-6822-3p
- hsa-miR-6842-3p
- hsa-miR-6873-3p
- hsa-miR-6883-5p
- hsa-miR-7106-5p
- hsa-miR-7110-3p
- hsa-miR-760
- hsa-miR-7977
- hsa-miR-8057
- hsa-miR-877-3p
- hsa-miR-887-5p

microRNA set: N-methyltransferase activity (GO:0008170)
